growth auxotrophic for glutamine
Schizosaccharomyces pombe, PomBase single-locus phenotype annotations

Auxotrophy in which a cell is unable to synthesize glutamine, and therefore requires glutamine in the medium for vegetative cell growth.

Identifier: FYPO:0002271
Synonyms: glutamine auxotrophy; growth auxotrophic for glutamine during vegetative growth
Parent terms: is a auxotrophy

Genes whose perturbation gives this phenotype (2):
- gln1 (glutamate-ammonia ligase Gln1): gln1delta (deletion, cell growth assay) PMID:28982178; gln1-412 (unknown, Not assayed or wild type, cell growth assay) PMID:2900077; gln1-45 (unknown, Not assayed or wild type, cell growth assay) PMID:2900077; 2 more
- maa1 (aspartate aminotransferase Maa1): glu1-NS176 (partial_amino_acid_deletion, Not assayed or wild type, cell growth assay) PMID:39502420
